fatty acid omega-oxidation
Canis lupus familiaris, Gene Ontology annotations

A fatty acid oxidation process in which the methyl group at the end of the fatty acid molecule (the omega carbon) is first oxidized to a hydroxyl group, then to an oxo group, and finally to a carboxyl group. The long chain dicarboxylates derived from omega-oxidation then enter the beta-oxidation pathway for further degradation.

Identifier: GO:0010430
Parent terms: is a fatty acid oxidation
Aspect: biological process
Evidence codes: IEA electronic annotation

Genes annotated directly (2):
- CYP4V2 (cytochrome P450 family 4 subfamily V member 2): involved in, IEA
- ADH4 (alcohol dehydrogenase 4 (class II), pi polypeptide): involved in, IEA
